# ZNF174 (zinc finger protein 174)

Organism: Homo sapiens
Source: ChEA3 tissue library, skin
Content: genes co-expressed with the factor in samples of this tissue

Co-expressed genes (300):
CBX8, SLC25A38, COPG1, POLR2C, ABCF3, MUL1, ARMC7, COPZ1, NMT1, ABCF2, TMED9, RNF167, SMYD5, DDOST, UBE2I, GET3, NCSTN, RP4-539M6.19, INTS9, PRCC, GFER, DDX23, TM9SF4, ATG13, MPV17L2,
AUP1, PPP2R5D, PEX14, SRPRA, SUV39H1, SIGMAR1, BCAP31, GTF2H4, RPN1, YKT6, ZNF784, SMG8, POLDIP2, USP5, PARD6A, PKM, PES1, CERS2, LRRC73, ECE2, EDC3, PPP5C, NOP2, TWNK, TAB1,
BAX, NSFL1C, KCNS1, RIC8A, MRPL24, SZRD1, STX5, METTL1, AGPAT1, RAE1, PPP1R11, HDAC1, RBM42, TVP23C-CDRT4, AP2M1, INTS5, KCTD2, ELK1, CIAPIN1, PYGO2, UBE2M, MRM1, TRAPPC1, CDK16, HSPBP1,
TUFM, AC007041.2, ERGIC1, ZNF653, SUPT4H1, REXO4, SF3B2, SURF4, TMEM253, VDAC1P11, CABLES2, PSME3, ULBP2, UCN, PFDN6, PXT1, SYCE3, STUB1, NANS, ABHD4, MON1A, DAXX, ZP4, GOLT1A, RAB5C,
WDR24, DOLPP1, FXR2, RAB35, PARS2, SGTA, CALM3, CAPNS1, ZGPAT, FRAT1, NEURL2, FKBPL, RP11-343C2.11, GSK3A, SENP3, SEC61A1, GPS1, CLPTM1L, PTPA, ANKRD33, MCRS1, RP11-73M18.2, PSMC4, GOT1, GRPEL1,
SYNGR4, TMX2, ACP2, MYPOP, CHTF8, KLC2, COMMD7, PFN1, CFL1, CCT7, EIF6, RING1, RP11-700P18.1, RPL28, AP1S1, TRAPPC3, RHOQP1, TPD52L2, ARAF, TOR1B, RPP25L, PIP5K1A, PPM1G, EDEM2, TSEN34,
SND1, ZBTB45P1, CTDNEP1, AHCY, TOE1, POLM, PLPPR2, CANT1, UBE2Z, SF3B4, SPINDOC, NUDC, EFTUD2, RBKS, TAF6L, CD2BP2, ZNF282, AAAS, U2AF2, GTF2F1, MAPKAP1, PSMD8, PSMD13, NHLRC1, TIMM9P1,
AHSA1, E2F4, L3MBTL2, SNPH, AKT1S1, CCT3, VPS4A, NR2C2AP, DTX3, CARM1, NCDN, PGD, TMEM115, TMEM198, BAHD1, RP11-864I4.1, RNF25, SDF4, IL6STP1, CLTA, PRR13, LSM14B, PAF1, IPO13, KRTAP15-1,
SLC39A7, IRF2BP1, RP11-462H3.2, CYP2A13, AAMP, RPS16, PIGT, MAF1, GDI1, RABGGTA, ARL8A, RP11-717K11.2, RP11-431K24.2, LMAN2L, SHMT2, SAMD1, COPA, NOSIP, H2BP1, IMP4, ZBTB45, ERP29, GRINA, CDIPT, ETF1P3,
ERI3, APEX2, RAB1B, AAR2, GRWD1, ZSWIM3, FXYD4, USP39, NUTF2, FXYD5, DDRGK1, ZNF787, C19orf73, MEPCE, LAS1L, HS1BP3, AP1M2, PHF23, SPR, CPLANE2, ALDH18A1, RP11-697E2.6, MRPL38, FKBP6, PRKCSH,
SLC35B2, STRN4, UCK2, TRIM3, NFKBIL1, ARHGDIA, ZNF792, TAF6, RP11-435F17.3, TUBA1C, SCAF1, GANAB, CCDC106, PSMD3, CALR3, SCRN1, RNF114, DQX1, PPP2R1A, GLB1, SEC24C, UQCRFS1, NOMO2, ISY1-RAB43, ACO2,
RPS26, STIP1, ENO1, RAD23A, GLYR1, MDH2, ATXN7L3, PDAP1, STK16, ADRM1, PSKH1, SRP68, SF3B3, IMPDH2, EMC9, ZNRD2, HIRA, SCAMP3, VCP, SF3A1, TFE3, UBA1, UBQLN4, FKBP8, LRRC59
